HSF1 (heat shock transcription factor 1)
Homo sapiens, ChEA3 tissue library, endocrine glands

Content: genes co-expressed with the factor in samples of this tissue

Co-expressed genes (300):
FPGS, TMUB1, FAM50A, PELP1, NAA10, PTDSS2, RTL8A, RPL8, MRPL41, PCGF2, SH3GL1, CPTP, IKBKG, EIF3G, MED16, CCDC124, RANBP3, SF3A2, G6PC3, HRAS, UBE2M, THAP4, WDR18, SART1, AUP1,
ZC3H3, GDI1, SSBP4, THAP7, PGLS, MAF1, PUF60, SORBS3, EXOSC4, SRM, FIZ1, RASSF7, ADRM1, SLC75A1, MRPS34, KCTD13, ATXN7L3, GPAA1, ZNF213, MRPL38, MRTO4, HNRNPAB, ZDHHC8, SCRIB, CTDNEP1,
CHERP, SPINDOC, ZNF205, ZFPL1, MAD1L1, NOC4L, FBXL19, ANAPC2, ZNHIT2, HSPB1, LSM4, SLC52A2, GPS1, BCAR1, NME2, CDC37, LDOC1, CUTA, ZNF703, PRR14, CLPTM1, EGLN2, UTP3, PCBD1, ABHD16B,
XAB2, ZNF428, PFDN2, RPUSD1, SIGMAR1, RNF126, ABHD8, NSMF, ARHGDIA, PSENEN, FBXL6, DDX51, SHISA5, CHMP1A, MYDGF, PRRT1, NELFE, DPP7, NAPA, MZT2B, STX10, UBTD1, PAXX, REXO4, AGPAT2,
AHCY, RPS10, CIZ1, LY6E, MRPL43, GNPTG, TRIR, MRPL27, COX4I1, SYMPK, CLTB, DNLZ, CCDC97, ATF4P4, CCDC85B, NUTF2, DRAP1, ZNF865, ATAD3A, VARS2, TBL3, YJU2, NRSN2, MLF2, CCDC107,
MAPK7, POLR2E, TIMP1, RHOT2, MYL9, PTGES2, POLR2J, CD99, MRPL28, ZNF768, LYPLA2, ZFTRAF1, NIT1, TAF6, TMEM240, MBD3, SSNA1, PIGU, BABAM1, ADISSP, NELFB, GPSM1, UBALD2, RPL29, PFDN6,
NCKAP5L, NDUFB10, PHLDA3, KLC2, MARK4, CD320, TOP3B, CDR2L, TMEM160, ZNF579, MEA1, DNAAF5, SRA1, CRTC2, CAPN10, EEF1D, MED25, TMEM259, SRRT, CNOT3, ENTPD6, KPTN, RPS15, PRR22, AXIN1,
SHKBP1, HMG20B, FBXL15, TULP3, BAX, TRIM28, SMARCD1, SNAPC2, CCDC59, NUMBL, PPP1R11, NFKBIL1, COMTD1, TRAPPC1, SNU13, ARSA, NFKB2, SHISA4, APBB1, EXOC3L1, RABEP2, PCBP4, RCN3, LIME1, DYNLRB1,
EXOSC1, RBM4, EMD, MRPL4, RUSC1, BLCAP, WASHC1, SPOUT1, P2RY11, CDK16, OGFR, TCF3, CEP131, CTD-2013N17.1, TOMM40, ASB6, SLX9, HGH1, PPDPF, CCDC22, MIIP, FBRS, YIPF3, FAM229A, EMP3,
GTF3C5, GOLGA7, ZNF598, PPP1R35, CCDC106, CLCN7, PANX2, TIMM23, THOP1, DVL1, PMF1, TBKBP1, ECSIT, DUS1L, PPP1CA, RPLP2, FAM86JP, DIRAS3, ARL6IP4, ZNF524, RAMACL, SCAF1, SF3B4, HDAC10, LSM12,
TRMT2A, TNIP2, AIP, RP4-592A1.2, NECTIN2, PRDX6, SSU72, MRPL18, CCDC43, IMP3, ARPC5L, MYG1, GTF2F1, SLC33A2, EDC4, KIFC2, U2AF2, MRPL17, SGTA, RPL14, TNFSF12, NDUFAF3, NDUFB9, FZR1, TPM2,
PPM1G, PIGQ, PA2G4, USF2, SLC25A28, SZRD1, UCN, MRPL32, ATP5MG, SMYD5, URM1, RAB35, MAG, CTU2, C1QL1, SMIM29, HPS6, BYSL, FLYWCH1, STUB1, NT5DC2, SLC39A1, SIRT6, TNFAIP1, PHB1
